Organism: Homo sapiens
Source: miEAA, NPInter mature

microRNAs (51):
hsa-miR-101-3p, hsa-miR-103a-2-5p, hsa-miR-106b-3p, hsa-miR-1208, hsa-miR-1224-3p, hsa-miR-1248, hsa-miR-1284, hsa-miR-129-2-3p, hsa-miR-142-3p, hsa-miR-185-3p, hsa-miR-186-3p, hsa-miR-218-1-3p, hsa-miR-219a-5p, hsa-miR-22-3p, hsa-miR-27a-3p, hsa-miR-302a-3p, hsa-miR-30a-3p, hsa-miR-30b-3p, hsa-miR-30c-1-3p, hsa-miR-30d-3p, hsa-miR-30e-3p, hsa-miR-3123, hsa-miR-3133, hsa-miR-3159, hsa-miR-3188,
hsa-miR-340-5p, hsa-miR-362-3p, hsa-miR-374a-3p, hsa-miR-425-5p, hsa-miR-4279, hsa-miR-4306, hsa-miR-4307, hsa-miR-4328, hsa-miR-4644, hsa-miR-485-3p, hsa-miR-500b-5p, hsa-miR-502-3p, hsa-miR-520d-3p, hsa-miR-524-3p, hsa-miR-539-3p, hsa-miR-541-3p, hsa-miR-548c-3p, hsa-miR-5590-3p, hsa-miR-582-3p, hsa-miR-590-3p, hsa-miR-600, hsa-miR-623, hsa-miR-629-3p, hsa-miR-633, hsa-miR-645,
hsa-miR-655-3p

microRNA set: TANK
